DDI1 (Homo sapiens): relations recorded in curated interaction databases

DDI1 interacts with ADRM1 (BioGRID/HPRD) [PMID 18497817, 27114451]; CCL28 (IntAct/BioGRID) [PMID 21516116, 25416956, 31515488, 32296183]; CETN3 (BioGRID) [PMID 30251372]; CYGB (IntAct/BioGRID) [PMID 25416956, 32296183]; DDI2 (BioGRID) [PMID 33961781]; DNALI1 (IntAct) [PMID 32814053]; DVL2 (IntAct/BioGRID/HPRD) [PMID 16189514]; EYA2 (IntAct) [PMID 31515488]; FAM161B (IntAct/BioGRID) [PMID 32296183]; GPANK1 (IntAct/BioGRID) [PMID 32296183]; GSK3A (IntAct/BioGRID) [PMID 30824926]; HSD17B7 (BioGRID) [PMID 33961781]; KLF11 (IntAct) [PMID 32814053]; KLHL42 (IntAct/BioGRID) [PMID 25416956, 32296183]; MAPK10 (IntAct/BioGRID) [PMID 28514442, 33961781]; MFHAS1 (IntAct/BioGRID) [PMID 29513927]; NCCRP1 (IntAct/BioGRID) [PMID 32296183]; NIF3L1 (IntAct) [PMID 31515488]; NR2E3 (BioGRID) [PMID 33961781]; NRIP3 (IntAct/BioGRID) [PMID 26186194, 28514442, 32839439, 33961781]; OGFOD3 (BioGRID) [PMID 33961781]; PHC3 (IntAct/BioGRID) [PMID 26186194, 28514442, 33961781]; PRR22 (BioGRID) [PMID 33961781]; PRRT2 (IntAct/BioGRID) [PMID 26186194, 28514442, 33961781]; PSMA1 (BioGRID) [PMID 27114451].
DDI1 interacts with PSMA2 (BioGRID) [PMID 27114451]; PSMA3 (BioGRID) [PMID 27114451]; PSMA4 (BioGRID) [PMID 27114451]; PSMA5 (BioGRID) [PMID 27114451]; PSMA6 (BioGRID) [PMID 27114451]; PSMA7 (BioGRID) [PMID 27114451]; PSMB1 (IntAct/BioGRID) [PMID 27114451, 32296183]; PSMB2 (BioGRID) [PMID 27114451]; PSMB3 (BioGRID) [PMID 27114451]; PSMB4 (BioGRID) [PMID 27114451]; PSMB5 (BioGRID) [PMID 27114451]; PSMB6 (BioGRID) [PMID 27114451]; PSMB7 (BioGRID) [PMID 27114451]; PSMC1 (BioGRID) [PMID 27114451]; PSMC2 (BioGRID) [PMID 27114451]; PSMC3 (BioGRID) [PMID 27114451]; PSMC4 (BioGRID) [PMID 27114451]; PSMC5 (BioGRID) [PMID 27114451]; PSMC6 (BioGRID) [PMID 27114451]; PSMD1 (BioGRID) [PMID 27114451]; PSMD11 (BioGRID) [PMID 27114451]; PSMD12 (BioGRID) [PMID 27114451]; PSMD13 (BioGRID) [PMID 27114451]; PSMD14 (BioGRID) [PMID 27114451]; PSMD2 (BioGRID) [PMID 27114451].
DDI1 interacts with PSMD3 (BioGRID) [PMID 27114451]; PSMD4 (BioGRID) [PMID 27114451]; PSMD6 (BioGRID) [PMID 27114451]; PSMD7 (BioGRID) [PMID 27114451]; PTPN11 (IntAct) [PMID 31515488]; RALGAPA2 (IntAct/BioGRID) [PMID 32296183]; RPP25 (IntAct/BioGRID) [PMID 32296183]; RSC1A1 (IntAct/BioGRID) [PMID 26186194, 28514442, 33961781]; RTF2 (BioGRID) [PMID 32839439]; SCP2 (BioGRID) [PMID 33961781]; SDS (IntAct/BioGRID) [PMID 32296183]; SFXN1 (IntAct/BioGRID) [PMID 26186194, 28514442, 33961781]; SMC1A (IntAct/BioGRID) [PMID 26496610]; TEKT3 (IntAct/BioGRID) [PMID 32296183]; TRAF2 (IntAct/BioGRID) [PMID 32296183]; UBC (IntAct/BioGRID) [PMID 16007098, 18497817]; UBE2K (IntAct/BioGRID) [PMID 25416956]; USP2 (IntAct/BioGRID) [PMID 32296183]; USP47 (IntAct/BioGRID) [PMID 26186194, 28514442, 33961781].